Organism: Homo sapiens
Source: Harmonizome dataset Roadmap Epigenomics Histone Modification Site Profiles
Set type: histone modification site profile
Association: gene-histone modification site profile associations by modification of histone near gene in cell or tissue
Measurement: histone DNA-binding by ChIP-seq

Genes (2161):
A4GALT AACS AADAT AAGAB AAMDC AARD AARS1 AARSD1 AASDH AASS AATF ABCA1 ABCA15P ABCA17P ABCA2 ABCA3 ABCA5 ABCB10 ABCB4 ABCB7 ABCC10 ABCC2 ABCC3 ABCC4 ABCC8
ABCD1 ABCD2 ABCD3 ABCE1 ABHD10 ABHD15 ABHD17A ABHD3 ABHD5 ABITRAM ABL1 ABO ABT1 ACAA1 ACAD10 ACAD11 ACAD8 ACADS ACADSB ACAP2 ACAP3 ACAT1 ACAT2 ACBD5 ACBD6
ACER2 ACOT12 ACOT7 ACP6 ACRBP ACSL1 ACSL4 ACSM3 ACTA1 ACTA2 ACTL6A ACTN2 ACTR10 ACTR5 ACTR6 ACVR1B ACVR1C ACVR2A ACVR2B ACY1 ACYP1 ACYP2 ADAM15 ADAM17 ADAM23
ADAMTS12 ADAMTS14 ADAMTS16 ADAMTS19 ADAMTS20 ADAMTS3 ADAMTSL1 ADAP1 ADAP2 ADAT2 ADCK1 ADCK5 ADCY2 ADCY5 ADCYAP1R1 ADD1 ADD2 ADGB ADGRA3 ADGRE5 ADGRG2 ADGRL1 ADGRL4 ADGRV1 ADIPOR2
ADK ADPRM ADRA1A ADRA2A ADRB1 ADSS2 AFAP1 AFF1 AFTPH AGAP1 AGAP11 AGAP3 AGBL2 AGBL3 AGBL4 AGER AGFG2 AGGF1 AGK AGL AGMAT AGO3 AGO4 AGPAT4 AGPAT5
AGTPBP1 AGTR1 AHCTF1 AHI1 AHSA1 AIDA AK5 AK7 AKAIN1 AKAP10 AKAP11 AKAP12 AKAP13 AKAP5 AKAP7 AKAP8 AKAP9 AKR1E2 AKR7A2 AKR7A3 AKTIP ALAS1 ALDH1A2 ALDH1L1 ALDH3A2
ALDH5A1 ALDH6A1 ALDH7A1 ALDH9A1 ALDOA ALG1 ALG10 ALG10B ALG12 ALG14 ALG6 ALG8 ALKAL1 ALKBH4 ALKBH6 ALKBH8 ALOX12 ALOX15B ALOX5 ALOXE3 ALS2CL ALX4 ALYREF AMACR AMDHD1
AMER1 AMIGO3 AMMECR1L AMOTL1 AMPH AMZ2 AMZ2P1 ANAPC1 ANAPC10 ANAPC11 ANAPC16 ANAPC7 ANGPT1 ANK2 ANK3 ANKEF1 ANKHD1 ANKHD1-EIF4EBP3 ANKIB1 ANKK1 ANKRA2 ANKRD11 ANKRD13C ANKRD13C-DT ANKRD13D
ANKRD16 ANKRD17 ANKRD18DP ANKRD2 ANKRD26 ANKRD27 ANKRD28 ANKRD29 ANKRD36 ANKRD36B ANKRD37 ANKRD40 ANKRD44 ANKRD45 ANKRD6 ANKRD9 ANKS1A ANKS1B ANKS3 ANO2 ANO3 ANO5 ANP32B ANPEP ANTXR2
ANXA1 ANXA4 ANXA7 AOX1 AP1AR AP1G1 AP1M2 AP1S2 AP1S3 AP3B1 AP3M1 AP3S1 AP3S2 AP4B1 AP4E1 APAF1 APBA1 APBA3 APBB1IP APBB2 APEX2 APH1B APIP APLF APLN
APLP2 APMAP APOBEC3F APOOL APPBP2 APPL1 APTX AQP11 AQP3 AQP5 ARAP2 ARC AREL1 ARFGEF3 ARFIP1 ARGLU1 ARHGAP1 ARHGAP11A ARHGAP11B ARHGAP12 ARHGAP22 ARHGAP26 ARHGAP36 ARHGAP5 ARHGAP6
ARHGDIG ARHGEF10L ARHGEF11 ARHGEF12 ARHGEF19 ARHGEF28 ARID1B ARID3C ARID4B ARL1 ARL14EP ARL15 ARL2BP ARL6 ARL6IP4 ARL6IP6 ARMC1 ARMC3 ARMC6 ARMC7 ARMC8 ARMCX6 ARMH3 ARMH4 ARPC1A
ARPC3 ARPC4 ARPC4-TTLL3 ARRDC2 ARRDC4 ARSJ ARSK ART5 ARVCF AS3MT ASAH2B ASB1 ASB13 ASB7 ASB8 ASCC1 ASH1L ASH2L ASIC2 ASNS ASPH ASPHD1 ASXL2 ATAD1 ATAD2
ATAD3A ATAD3B ATE1 ATF2 ATF6 ATF6B ATF7IP ATG101 ATG12 ATG13 ATG14 ATG16L2 ATG2B ATG4A ATG4C ATG4D ATM ATOH7 ATP10D ATP11A ATP11B ATP1B3 ATP2A2 ATP2C1 ATP5F1C
ATP5MC2 ATP5ME ATP5MG ATP5PO ATP6AP2 ATP6V0A1 ATP6V0A2 ATP6V0D1 ATP6V0E1 ATP6V0E2 ATP6V1A ATP6V1D ATP6V1G1 ATP7A ATP7B ATP8A1 ATP8A2 ATP8B1 ATP8B3 ATP9B ATPAF1 ATRN ATRNL1 ATXN10 ATXN1L
ATXN3 AUP1 AURKA AUTS2 AVEN AVPR1B AXDND1 AZI2 B2M B3GALNT1 B3GALNT2 B3GALT4 B3GALT6 B3GAT2 B3GNT7 B3GNT8 B4GALNT4 B4GALT2 B4GALT6 BABAM2 BAG1 BAG4 BAG5 BAIAP2L1 BAIAP3
BANP BAP1 BARX2 BASP1 BATF BAZ1B BAZ2B BBIP1 BBOF1 BBS1 BBS10 BBS12 BBS4 BBS5 BBS7 BBS9 BCAM BCAN BCAP31 BCAS2 BCAS3 BCAS4 BCAT2 BCCIP BCDIN3D
BCKDHA BCKDK BCL11A BCL3 BCL7B BCL9 BCO2 BCS1L BDNF-AS BDP1 BEGAIN BEND5 BET1 BEX2 BEX5 BICC1 BICD2 BID BIK BIN2 BIN3 BIRC3 BLM BLMH BLOC1S2
BLOC1S5 BLOC1S5-TXNDC5 BLVRB BLZF1 BMAL1 BMAL2 BMP3 BMP6 BMP7 BMPER BMPR1A BMPR1B BMS1 BMS1P4 BNC1 BOC BOD1L1 BOLA1 BOLL BORA BPHL BPNT1 BRAF BRAP BRCA1
BRCA2 BRCC3 BRD1 BRD9 BRME1 BROX BSN-DT BTAF1 BTBD10 BTBD6 BTBD8 BTBD9 BTC BTD BTF3L4 BTG2 BTG3 BTN1A1 BTN2A3P BTN3A1 BTN3A2 BUD13 BYSL BZW2 C10orf53
C10orf88 C10orf95 C11orf24 C11orf65 C12orf42 C12orf60 C14orf132 C15orf61 C16orf46 C16orf89 C19orf33 C19orf44 C19orf47 C1GALT1C1 C1orf122 C1orf50 C1orf52 C1orf53 C1orf87 C1QL2 C1QL3 C1QTNF2 C1QTNF4 C1R C1RL
C2CD2 C2CD3 C2CD4B C2CD4C C2orf42 C3orf38 C3orf70 C3orf80 C4orf33 C4orf46 C5orf22 C5orf34 C5orf52 C6orf118 C6orf52 C6orf62 C7orf25 C8orf33 C8orf48 C8orf76 C9orf40 C9orf72 C9orf78 CA11 CA12
CA13 CA2 CA3 CA5B CA7 CA8 CAAP1 CAB39L CABCOCO1 CABLES2 CABP1 CACHD1 CACNA1B CACNA1E CACNA1H CACNA2D1 CACNG3 CACTIN CACTIN-AS1 CADM3 CADM4 CADPS2 CAGE1 CALB1 CALCA
CALCOCO2 CALHM4 CALR3 CALU CALY CAMK2G CAMK4 CAMKK1 CAMKMT CAMLG CAMTA1 CAMTA2 CANX CAPN10 CAPN15 CAPN7 CAPRIN2 CAPS2 CAPZA1 CAPZA2 CARD11 CARD19 CASC2 CASC3 CASK
CASR CAST CASZ1 CBFA2T2 CBLL1 CBLN4 CBX1 CBX3 CBX3P2 CBX6 CBY1 CC2D1A CC2D1B CC2D2A CCDC122 CCDC124 CCDC126 CCDC13 CCDC134 CCDC138 CCDC14 CCDC15 CCDC152 CCDC157 CCDC159
CCDC160 CCDC163 CCDC170 CCDC171 CCDC178 CCDC180 CCDC181 CCDC184 CCDC25 CCDC28A CCDC39 CCDC42 CCDC43 CCDC50 CCDC57 CCDC61 CCDC62 CCDC63 CCDC66 CCDC81 CCDC88A CCDC9 CCDC92 CCKBR CCL2
CCN2 CCNA1 CCND1 CCNE1 CCNH CCNI CCNJ CCNK CCNL2 CCNQ CCNT2 CCNYL1 CCPG1 CCS CCSAP CCT6A CCT6A2P CCT6A3P CCT6B CD109 CD164 CD274 CD302 CD34 CD38
CD40 CD46 CD9 CD99L2 CDADC1 CDC123 CDC14B CDC20 CDC23 CDC25A CDC26 CDC27 CDC37L1 CDC40 CDC42BPA CDC42BPB CDC42BPG CDC42SE2 CDC6 CDC7 CDCA2 CDCA3 CDCA5 CDCA7 CDCA7L
CDH12 CDH18 CDH23 CDH3 CDH4 CDH9 CDK10 CDK19 CDK5RAP1 CDK5RAP2 CDK8 CDKAL1 CDKL1 CDKL2 CDKL5 CDKN1C CDKN2AIP CDS1 CDYL2 CEBPB CEBPG CEBPZ CECR3 CELF1 CELF4
CELSR1 CENATAC CENPBD1P CENPC CENPE CENPF CENPH CENPI CENPK CENPL CENPO CENPP CENPQ CENPS CENPS-CORT CENPV CEP112 CEP126 CEP131 CEP135 CEP152 CEP162 CEP164 CEP170 CEP170B
CEP19 CEP192 CEP20 CEP290 CEP295 CEP350 CEP41 CEP44 CEP55 CEP57 CEP57L1 CEP68 CEP70 CEP76 CEP78 CEP83 CEP89 CERKL CERS2 CERS4 CERS5 CERS6 CETN3 CFAP161 CFAP20DC
CFAP210 CFAP221 CFAP298 CFAP299 CFAP300 CFAP36 CFAP418 CFAP43 CFAP44 CFAP45 CFAP47 CFAP52 CFAP57 CFAP58 CFAP61 CFAP69 CFAP70 CFAP73 CFAP74 CFAP95 CFDP1 CFL1P1 CFL2 CFLAR CFTR
CGGBP1 CH25H CHAD CHAF1B CHAMP1 CHCHD2 CHCHD6 CHCT1 CHD7 CHD8 CHDH CHERP CHFR CHGB CHIC1 CHIC2 CHM CHMP1A CHMP1B CHMP2B CHMP4A CHMP4C CHMP5 CHP2 CHRAC1
CHRDL1 CHRNA5 CHRNA7 CHRNB4 CHST12 CHST13 CHST15 CHST8 CHST9 CHSY3 CHTF8 CHUK CIBAR1 CIDEA CIDECP1 CILP2 CIMIP6 CINP CIRSR CISD2 CIT CITED1 CIZ1 CKAP2L CKAP5
CKLF CKLF-CMTM1 CLASRP CLBA1 CLCC1 CLCN2 CLCN3 CLDN1 CLDN12 CLDN15 CLDN23 CLDN4 CLDN9 CLGN CLHC1 CLIP1 CLIP2 CLIP3 CLN5 CLN6 CLNS1A CLOCK CLPSL2 CLSPN CLTC
CLUHP3 CLUL1 CLVS1 CLVS2 CLXN CMAS CMC2 CMC4 CMPK1 CMSS1 CMTM6 CMTM7 CMTR2 CMYA5 CNBP CNEP1R1 CNGA3 CNNM2 CNOT1 CNOT10 CNOT11 CNOT4 CNOT6 CNOT7 CNPY1
CNPY4 CNST CNTFR CNTN1 CNTN4 CNTN5 CNTN6 CNTNAP1 CNTNAP2 CNTNAP5 COA1 COA5 COA8 COBL COBLL1 COCH COG2 COG3 COG6 COG7 COL14A1 COL21A1 COL22A1 COL24A1 COL4A5
COL4A6 COL6A4P1 COL6A5 COL7A1 COL8A1 COLCA1 COMMD1 COMMD10 COMMD2 COMMD3 COMMD3-BMI1 COMMD4 COMMD6 COMMD7 COMMD9 COPB1 COPB2 COPG1 COPG2 COPS2 COPS3 COPS4 COPS7B COPS8 COPZ1
COQ10A COQ10B COQ3 COQ6 COQ7 COQ8A COQ9 COX11 COX16 COX19 COX4I1 COX5A COX5B COX7A2 COX7C COXFA4L3 CPD CPEB2 CPEB4 CPLANE1 CPNE3 CPNE9 CPOX CPQ CPSF2
CPSF3 CPSF7 CPT1A CPT1B CPVL CPXM2 CR1 CR2 CRAMP1 CRAT CREBL2 CREBRF CREG1 CREG2 CRELD1 CRELD2 CRHBP CRIPT CRMA CROT CRTAP CRYAB CRYBB2P1 CRYL1 CRYZ
CSF2RA CSGALNACT1 CSGALNACT2 CSNK1G1 CSPG4 CSRNP2 CST3 CSTF1 CSTF2 CSTF2T CSTPP1 CTBP1 CTBP1-DT CTC1 CTCF CTF1 CTH CTHRC1 CTNNA2 CTNNAL1 CTNNBL1 CTNND2 CTNS CTPS1 CTSO
CTSV CTTNBP2NL CTU1 CTU2 CTXN2 CUL3 CUTC CWC15 CWF19L2 CXCL1 CXCL14 CXCL3 CXCL5 CXCL6 CXCR4 CXCR5 CXXC1 CYB561 CYB5D1 CYB5R1 CYBC1 CYBRD1 CYCS CYFIP1 CYGB
CYLD CYP24A1 CYP39A1 CYP4V2 CYP4X1 CYP51A1 CYRIB CYS1 CYSTM1 CYTH1 CYTL1 CYYR1 CZIB D2HGDH DACH1 DACH2 DAGLB DAP3 DARS1 DARS2 DAW1 DBF4B DBI DBNDD2 DBX1
DBX2 DCAF10 DCAF12 DCAF12L1 DCAF12L2 DCAF13 DCAF15 DCAF4 DCAF5 DCAF6 DCAF8 DCAKD DCBLD2 DCC DCDC1 DCHS1 DCHS2 DCLK1 DCLK2 DCLRE1A DCLRE1C DCP1A DCPH1 DCSTAMP DCTN6
DCUN1D1 DCUN1D2 DCUN1D5 DCXR DDHD2 DDIAS DDIT4L DDN DDX1 DDX10 DDX11 DDX12P DDX19A DDX20 DDX27 DDX39A DDX46 DDX47 DDX49 DDX50 DDX52 DDX54 DDX55 DDX59 DDX60
DECR2 DEDD2 DEF8 DEMA1 DENND10 DENND10P1 DENND1B DENND2C DENND4A DENND5A DENND6A DEPDC1B DEPDC7 DEPP1 DERA DERL2 DESI1 DET1 DEUP1 DFFA DGCR5 DGCR6L DGKE DGKG DGKI
DGLUCY DHCR24 DHDH DHODH DHRS1 DHRS4 DHRS4L1 DHRS4L2 DHRS7B DHTKD1 DHX35 DHX38 DHX40 DHX57 DIAPH1 DIAPH2 DIAPH3 DIDO1 DIMT1 DIO3 DIP2A DIPK1A DIPK1B DIPK1C DIPK2A
DIRAS1 DIRAS3 DIS3 DIS3L DIS3L2 DISC1 DKC1 DKFZP434A062 DLGAP1 DLX3 DMAC2L DMAP1 DMBT1 DMC1 DMRT1 DMXL1 DMXL2 DNAAF19 DNAAF4-CCPG1 DNAAF8 DNAH6 DNAH7 DNAI7 DNAJA2 DNAJB9
DNAJC10 DNAJC11 DNAJC14 DNAJC17 DNAJC19 DNAJC24 DNAJC27 DNAJC27-AS1 DNAJC28 DNAJC3 DNAL1 DNAL4 DNER DNM3 DNM3OS DNTTIP1 DNTTIP2 DOC2A DOCK10 DOCK11 DOCK3 DOCK7 DOCK8 DOLPP1 DORIP1
DPH3 DPH5 DPH7 DPM1 DPP6 DPP9 DPY19L2 DPY19L2P2 DPY19L2P4 DPY19L3 DPY19L4 DPY30 DPYD DPYSL2 DPYSL5 DRAM1 DRC2 DRD2 DRG1 DRG2 DROSHA DSC2 DSC3 DSCC1 DSG2
DSN1 DSTYK DTD1 DTD2 DTNB DTNBP1 DTWD2 DTX3 DTX3L DUS4L DUSP1 DUSP12 DUSP13B DUSP18 DUSP19 DUSP7 DXO DYNC1I2 DYNC1LI1 DYNC2H1 DYNC2LI1 DYNLL1 DYNLRB1 DYNLRB2 DYRK3
DZIP3 E2F2 E2F5 E2F6 E2F7 EAF2 EARS2 EBAG9 EBI3 EBPL ECD ECE2 ECI1 ECI2 ECSIT ECT2L EDA EDC3 EDEM3 EEF2KMT EEIG2 EFCAB10 EFCAB14 EFCAB7 EFHC2
EFHD1 EFL1 EFNB3 EFR3B EFS EFTUD2 EGFL6 EGFLAM EHHADH EI24 EID1 EID2 EID3 EIF1AY EIF1B EIF2A EIF2AK3 EIF2AK4 EIF2B3 EIF2B4 EIF2B5 EIF2D EIF2S3 EIF3B EIF3J
EIF4E2 EIF4EBP2 EIF4EBP3 EIF4ENIF1 EIF4H EIF5A2 EIF5B EIF6 ELAVL3 ELAVL4 ELF1 ELK3 ELL2 ELMOD2 ELOF1 ELOVL2 ELOVL6 ELOVL7 ELP1 ELP4 EMB EMBP1 EMC10 EMC2 EMC3
EMC8 EMD EMG1 EMID1 EML1 EML4 EML5 EMSY ENAH ENOPH1 ENOX1 ENOX2 ENPP1 ENPP2 ENPP4 ENPP5 ENTPD2 ENTPD3 ENTPD5 ENTPD7 ENTREP2 ENY2 EOGT EP400P1 EPB41L3
EPB41L4A EPB41L5 EPC1 EPC2 EPG5 EPHA3 EPRS1 EPS15L1 EPSTI1 ERAL1 ERBIN ERCC1 ERCC4 ERCC6L ERCC6L2 ERCC8 EREG ERG ERGIC1 ERGIC2 ERI1 ERI3 ERICH5 ERICH6 ERICH6B
ERLIN1 ERMARD ERMP1 ERN1 ERO1A ERO1B ERP44 ERVK13-1 ESCO1 ESF1 ESRP1 ESRRG ESYT2 ETFB ETFDH ETV7 EVA1C EWSR1 EXD2 EXO1 EXO5 EXOC6B EXOC7 EXOG EXOSC1
EXOSC10 EXOSC5 EXOSC6 EXOSC7 EXOSC9 EXT2 EXTL1 EYA3 EZH1 EZH2 F2R FAAH FABP6 FADS6 FAF1 FAF2 FAHD1 FAHD2A FAHD2B FAM110B FAM110C FAM114A2 FAM117B FAM120A2P FAM120B
FAM124A FAM133B FAM135A FAM135B FAM13B FAM13C FAM149B1 FAM151B FAM156A FAM161B FAM162B FAM167A FAM168B FAM171A1 FAM171B FAM174A FAM185A FAM201A FAM216A FAM217B FAM218A FAM222A FAM222B FAM229B FAM241A
FAM241B FAM24B FAM24B-CUZD1 FAM3B FAM3C FAM43A FAM47E FAM47E-STBD1 FAM50A FAM50B FAM53A FAM76A FAM78B FAM81A FAM86C1P FAM86DP FAM86EP FAM86FP FAM8A1 FANCA FANCB FANCD2 FANCI FANCL FANCM
FAR1 FARSB FASTKD2 FASTKD3 FASTKD5 FAT4 FAXC FBF1 FBH1 FBL FBLL1 FBN1 FBN2 FBXL12 FBXL19 FBXL20 FBXL3 FBXL4 FBXL5 FBXO11 FBXO17 FBXO21 FBXO22 FBXO25 FBXO33
FBXO36 FBXO39 FBXO4 FBXO45 FBXO47 FBXO48 FBXO7 FBXO8 FBXW11 FBXW2 FBXW4 FCF1 FCHO2 FCHSD1 FCHSD2 FCSK FDXACB1 FECH FER1L5 FEZF2 FGD6 FGF10 FGF12 FGF13 FGF18
FGF2 FGFBP2 FGFR1 FGFR1OP2 FHAD1 FHIP1A FHIP2B FHIT FIGLA FIGNL1 FIP1L1 FIRRM FIS1 FKBP15 FKBP4 FKBP5 FKBP9 FKRP FKTN FLCN FLII FLJ21408 FLJ30679 FLJ36777 FLT3
FLVCR2 FLYWCH2 FMC1 FMNL1 FNBP1 FNBP4 FNDC1 FNDC11 FNDC4 FNIP1 FNIP2 FNTA FNTB FOLH1 FOXD3 FOXE1 FOXG1 FOXJ3 FOXK2 FOXL2 FOXM1 FOXN3 FOXN4 FOXQ1 FPGT
FPGT-TNNI3K FRA10AC1 FRG1BP FRMD8 FRRS1L FRS3 FRY FRYL FRZB FSBP FSD1 FSD1L FSIP1 FSIP2 FSTL5 FTCDNL1 FTO FTSJ1 FTSJ3 FUBP3 FUNDC1 FUT2 FUT9 FXYD3 FXYD6-FXYD2
FZD10 FZD4 FZD6 FZD7 FZR1 G0S2 G3BP1 G6PD GAB3 GABBR2 GABPB1 GABPB1-IT1 GABRA3 GABRB3 GABRG3 GABRQ GAD2 GADL1 GALC GALK2 GALNT11 GALNT12 GALNT16 GALNT18 GALNT3
GALNT4 GALNTL6 GALR1 GAMT GANC GAPVD1 GAREM1 GARIN5A GART GAS2 GAS2L3 GASK1B GATA4 GATAD1 GBE1 GBX1 GCA GCC1 GCC2 GCFC2 GCH1 GCLC GCSH GDAP1 GDAP2
GDE1 GDI1 GEMIN2 GEMIN8 GEN1 GFM1 GFM2 GFOD2 GFPT2 GFRA3 GGA1 GGACT GGN GGPS1 GGT5 GHDC GHITM GID8 GIGYF2 GIN1 GINS1 GINS2 GINS3 GINS4 GIPC1
GIPC2 GJD2 GK GK5 GKAP1 GLB1L3 GLCE GLE1 GLG1 GLI1 GLIPR1 GLIPR1L2 GLMN GLOD4 GLRA2 GLRA3 GLRB GLS2 GLT1D1 GLT8D2 GLTPD2 GLUD2 GLYR1 GMDS GMEB1
GMEB2 GMFB GMIP GMNC GMPR GNAI1 GNAL GNB4 GNG10 GNG11 GNG12 GNG3 GNG7 GNL3L GNPDA2 GNPNAT1 GNPTAB GNRHR2 GNS GOLGA1 GOLGA4 GOLGA7B GOLGA8B GOLPH3 GOLPH3L
GOLT1A GON7 GORAB GORASP1 GOSR1 GPAM GPAT3 GPATCH11 GPATCH2 GPATCH4 GPBP1L1 GPC2 GPC3 GPC6 GPD1L GPD2 GPKOW GPM6B GPN1 GPNMB GPR107 GPR12 GPR135 GPR137C GPR139
GPR143 GPR155 GPR161 GPR176 GPR180 GPR27 GPR50 GPR63 GPR75 GPR75-ASB3 GPR83 GPRASP1 GPRC5B GPRC5C GPRIN3 GPS2 GPSM1 GPX1 GPX7 GPX8 GRAMD1A GRAMD1C GRB14 GRB2 GREM1
GRIA3 GRID2 GRIPAP1 GRK2 GRK3 GRK6 GRM3 GRN GRP GRWD1 GSC GSS GSTA4 GSTCD GSTK1 GSTM2 GSTM3 GSTO1 GSTO2 GSTZ1 GTF2A1 GTF2B GTF2E1 GTF2F1 GTF2F2
GTF2H1 GTF2H2C GTF2H2C_2 GTF2H3 GTF2H5 GTF2IRD1 GTF3C6 GUCY1A2 GUCY1B1 GUF1 GUSB GXYLT1 GYG2P1 GYPC H1-10 H1-10-AS1 H2AC11 H2AC14 H2AC15 H2AC16 H2AC17 H2AC20 H2AJ H2BC14 H2BC17
H2BC18 H2BC21 H2BC5 H3-3A H3P6 H4C13 H6PD HABP4 HACD1 HACE1 HACL1 HAGH HAR1A HAR1B HARBI1 HAS2 HASPIN HAUS2 HAUS4 HAX1 HBP1 HBQ1 HBS1L HCFC2 HCG11
HCG25 HCK HCN1 HCN2 HDAC1 HDAC9 HDGFL3 HDHD2 HDX HEATR1 HEATR5A HEATR5B HEBP2 HECA HECTD1 HECTD2 HECTD4 HECW1 HECW2 HEG1 HELB HELLS HELQ HELZ HELZ2
HENMT1 HERC1 HERC3 HERC4 HERC5 HERC6 HES1 HES6 HEXA HEXA-AS1 HEXD HEXIM1 HEXIM2 HFM1 HGSNAT HHIP HIBADH HID1 HIF3A HIGD2A HIGD2B HIKESHI HINFP HIPK2 HIPK3
HIVEP3 HLA-H HLF HLTF HMBOX1 HMCES HMCN1 HMGCL HMGCLL1 HMGN2 HMMR HMSD HNF1B HNRNPA1L2 HNRNPA2B1 HNRNPD HNRNPDL HNRNPLL HNRNPUL1 HNRNPUL2 HNRNPUL2-BSCL2 HOMER3 HOOK1 HOPX HORMAD2
HOTAIRM1 HOTTIP HOXA1 HOXA13 HOXA4 HOXB13 HOXB5 HOXC13 HP1BP3 HPCAL4 HPF1 HPGD HPRT1 HPS3 HPS5 HPSE HS2ST1 HS3ST3B1 HS3ST4 HS3ST6 HS6ST3 HSBP1 HSD11B1L HSD11B2 HSD17B4
HSD17B7 HSDL2 HSF2 HSP90B1 HSPA13 HSPA14 HSPA2 HSPA4L HSPA6 HSPD1 HSPE1 HSPE1-MOB4 HSPH1 HTATIP2 HTATSF1 HTR1D HTR1E HTR5A HTT HTT-AS HVCN1 HYCC2 HYDIN HYKK IBA57
IBTK ICA1L ICAM5 ICE1 ICE2 ID4 IDE IDH2 IDH3B IDH3G IFI27L2 IFNAR2 IFNGR1 IFNGR2 IFNLR1 IFT22 IFT52 IFT57 IFT74 IFT88 IFTAP IGDCC4 IGF1 IGF1R IGF2-AS
IGF2BP2 IGFBPL1 IGHMBP2 IGSF1 IGSF8 IGSF9 IKBKB IKZF5 IL10RB IL12A IL13 IL17C IL17RB IL1RAPL2 IL20RA IL27RA IL32 IL36R IL6 IL6ST ILDR1 ILRUN IMMP1L IMPA1 ING2
ING3 INIP INKA2 INSYN2A INTS13 INTS15 JHY KCNJ5-AS1 KICS2 LIAT1 LINC02897 LINC03042 LMTK1 LRRC8C-DT MAB21L4 MCUB MEIOC MICOS13 MIMS1 MINDY1 MINDY2 MINDY3 MIR4453HG MISO1 MRNIP
MTNAP1 MTRFR NALF1 NALF2 NCBP3 NHSL1-AS1 NIBAN1 NICOL1 NKAPD1 NOPCHAP1 ODAPH ODR4 OTULINL PAXX PCOTH PEAK3 PEX39 PGCKA1 PIMREG PLAAT5 POFUT3 POPDC1 POU2AF3 PPP3CA-DT PUDP
QNG1 QTGAL RAB5IF RACK1 RADX RAMAC RBIS RETREG1 RETREG2 RIDA RIMOC1 RIOX1 RIPOR2 RMC1 RTL8A RTL8B RTRAF RUSF1 SELENOI SGF29 SIRAL1 SLC71A1 SLC71A2 SLC71A3P SLEAR
SLF1 SLF2 SLIRP-OT1 SPEN-AS1 SPMIP4 SPRING1 STMP1 STUM TAFA4 TASOR TEKTL1 TENT5A TENT5D TIMCC TIMM29 TMEM267 TOGARAM1 TRAPPC14 TRMO TSLIG3A TSLIG3C UTP25 UTP4 VCF1 VCF2
VPS35L VPS50 WASHC2A WASHC2C WASHC3 XTBD1 YJU2 YJU2B ZBED11 ZBED8L ZNF875

Gene set: H3K4me2_H1 BMP4 Derived Trophoblast Cultured Cells
